Gene signatures from one study
Organism: Mus musculus
Source: MSigDB 2026.2.Mm, chemical and genetic perturbations
Publication: Stark KL et al., PMID 18469815
Datasets: GSE10784

Individuals with 22q11.2 microdeletions show behavioral and cognitive deficits and are at high risk of developing schizophrenia. We analyzed an engineered mouse strain carrying a chromosomal deficiency spanning a segment syntenic to the human 22q11.2 locus. We uncovered a previously unknown alteration in the biogenesis of microRNAs (miRNAs) and identified a subset of brain miRNAs affected by the microdeletion. We provide evidence that the abnormal miRNA biogenesis emerges because of haploinsufficiency of the Dgcr8 gene, which encodes an RNA-binding moiety of the 'microprocessor' complex and contributes to the behavioral and neuronal deficits associated with the 22q11.2 microdeletion.

STARK_BRAIN_22Q11_DELETION
Genes located outside the microdeletion region in 22q11 which were differentially expressed in the same manner both in hyppocampus and prefrontal cortex. Source: Table 2S.
17 genes: A330023F24Rik, Aopep, B3gat1, Bsn, Cdk5r1, Clec16a, Emc10, Fjx1, Mir22, Mir9-2hg, Mirg, Mirlet7b, Slc17a7, Snora74a, Trak1, Usp7, Zfp445

STARK_HYPPOCAMPUS_22Q11_DELETION_DN
Genes down-regulated in hyppocampus of mice carrying a hemizygotic microdeletion in the 22q11.2 region. Source: Table 1S: HPC down.
23 genes: 2510002D24Rik, Arvcf, Cldn5, Comt, Dgcr2, Dgcr6, Dgcr8, Enho, Ess2, Foxn3, Gp1bb, Hira, Mrpl40, Prodh, Ranbp1, Rtn4r, Slc25a1, Snora74a, Tango2, Trmt2a, Txnrd2, Ufd1, Zdhhc8

STARK_HYPPOCAMPUS_22Q11_DELETION_UP
Genes up-regulated in hyppocampus of mice carrying a hemizygotic microdeletion in the 22q11.2 region. Source: Table 1S: HPC up.
57 genes: A330023F24Rik, Aak1, Aopep, Ap2a2, Atp13a2, Atp6v0a1, B3gat1, B4galt6, Bsn, Camkk2, Cdk5r1, Clec16a, Cnnm1, Cntnap1, Cpeb4, Cx3cl1, Dclk1, Dleu2, Dlg2, Efr3a, Emc10, Epas1, Fbxw11, Fjx1, Gm36227, Gpd1l, Gpr68, Grin2b, Grk2, Hnrnpu, Ids, Kbtbd11, Mir22, Mir9-2hg, Mirg, Mirlet7b, Mtmr4, Neto1, Olfml2b, Papola, Pcnx1, Peak1, Rab6b, Rcc2, Rph3a, Slc17a7, Sort1, Spin1, St3gal2, Stxbp1, Tfrc, Trak1, Usp7, Uvrag, Vamp2, Ywhag, Zfp445

STARK_PREFRONTAL_CORTEX_22Q11_DELETION_DN
Genes down-regulated in prefrontal cortex (PFC) of mice carrying a hemizygotic microdeletion in the 22q11.2 region. Source: Table 1S: PFC down.
531 genes: Cct3, Ufc1, Rabl6, Mrps22, Cops6, Cox5b, Rpl4, Jkamp, Ndufa12, Usp1, Nme1, Atp5me, Txndc17, Rpl8, C1qtnf4, Mrps12, Lamtor1, Tceal9, Cldn5, Cyc1, Tmem44, Mrpl57, Tmem126a, Strbp, Mrpl40, Tmem256, Atp5if1, Ndufa11, Fn3k, Dgcr2, Wdr17, Ubl4a, Eloc, Myl4, Alad, Eif4e, Mrps11, Ifngr2, Txnl4b, Snx32, Iftap, Acsl1, Naa38, Brms1, Emp2, Slc25a20, Pfdn2, Hspbp1, Krtcap2, Ccdc127, Prdx3, Mvd, Gm2137, Elp5, Atox1, Fndc4, Cops3, Fh1, Evi2a, Emc2, Snx7, Rad23b, Lcn2, Nipa1, Pdcd6, Prodh, Mrps28, Abt1, Psmc1, Pop7, Mzt2, Fkbp2, Ndufb4, Mettl26, Czib, Eif2s1, Trmt112, Nono, Samd5, Tcirg1, Fabp3-ps1, Glg1, Dtnbp1, Hibch, Eif3h, Rab5if, Gcsh, Mrpl51, Tspan31, Omg, Pgap6, Atp5mg, Pkib, Pfdn6, Ank3, Sec63, Cndp2, Hagh, Bnip1, Idh3g, Nfu1, Slitrk4, Arln, Cct2, Dmac1, Carm1, Mcts1, Fkbp3, Mllt11, Get3, Orc5, Rpl18, Vdac2, Dynll1, Nsg2, Ugp2, Pcsk4, Cyb561a3, Nudc, Incenp, Hibadh, 2510002D24Rik, Mpi, Rundc3a, Yaf2, 6330403L08Rik, Srr, Adcy8, Ndufs7, Elmo1, Ss18l2, Dctn6, Rheb, Gls2, Thoc7, Arhgap20, Ndufaf3, Cycs, Eif3k, Uqcrc2, Ndufs6, Snrpc, Nudt21, Slc27a4, Bccip, Smim29, Ap2m1, Prelid1, Tmem59l, Acat2, Stau1, Creb3, Rmnd5b, Mea1, Ubac1, Smu1, Ndufa7, Brwd1, Cct5, Ist1, Akr1a1, Zfp868, Tcp1, Rab4b, Cacybp, Tshz3, Ark2c, Inip, Snhg10, Pdcd5, Bckdhb, Mapk10, Commd8, Psma2, Trmt2a, Pdxdc1, Denr, Pura, Dek, Bscl2, Elob, Mrps17, Osbpl1a, Cbx3, Nudt19, Tomm20, Nars1, Idh3a, Med28, Nipsnap1, Tmsb10, Psmd14, Gpr83, Hypk, Clns1a, Lamtor2, Tma7, Pfdn5, Uqcrfs1, Akr1b1, Polr1c, Rpl5, Slc25a39, C1galt1c1, Chmp4b, Ddrgk1, Golga2, Kpna1, Nifk, Pgrmc2, Rpl36al, Tomm40l, Stip1, Cep19, Naca, Lysmd4, Pip4p1, Ttll7, Ppil3, Tceal8, Ufsp2, Haghl, Trir, Romo1, Slc25a5, Rab26, Gdap1, Coro7, Sdhaf4, Gm13205, Psmb3, Tpd52l1, Ndufb2, Tle4, Mis18a, Tmem208, Txnrd2, Cpsf3, Arap2, Particl, Cpeb1, Dgcr6, Sec11c, Rad23a, Psma5, Cfdp1, Hsd17b7, Tmem42, 6330403K07Rik, Fam120aos, Dnajc15, Cdk5, Aldoa, Pet100, Cryzl1, Slc25a46, Chn2, Vdac3, Nmt2, Cisd3, Mrpl15, Nme2, Dcaf11, Sar1b, Hmox2, Rtn4r, Atp6v1d, Atp5po, Mgst3, Idh1, Ndufb10, Hcfc1r1, Wdr82, Cwf19l1, Gins4, Impact, Plekho1, Polr2j, Timm17a, Polr1d, Ess2, Eif2b4, Gskip, Bok, Cnpy2, Slc25a1, Dpm2, Rpl15, Pcdh11x, Tesk1, Kdm1a, Zdhhc16, Hspe1, Nprl2, Nr1h2, Gng13, Ppm1l, C1qbp, Sik3, Pde6d, Mrpl3, Tomm34, Hs3st4, Ppp1r9a, Dipk1b, Rgs20, Enoph1, Dennd5b, Bcap31, Adh5, Txn1, Timm23, Prps2, Psmb4, Cbr1, Snora74a, Resp18, Smarcb1, Pdgfa, Sac3d1, Wtap, Naxe, Ntan1, S100a6, Igflr1, Prdx1, Ndufa8, Zfp511, Prdx2, Pomp, 1110059E24Rik, Sema3a, Eif3f, Sec22b, Psmc4, Comt, Chchd1, Snx16, Psmb6, Plcb4, Fam136a, B4galt3, Mrpl42, Fmc1, Vps4a, Vps35, Elof1, Scg5, Dap3, Fdps, Gde1, Dynlrb1, Zftraf1, Sbds, Stxbp5l, Uqcc5, Ipo9, Lrpap1, Mrpl55, Ogfod3, Pcm1, Gp1bb, Hira, Mdh2, Mrpl17, Tpi1, Lrrc4c, Lgi2, Alcam, Atp5f1c, Hspa4l, Tmem165, Cox7a2, Prxl2b, Eif6, Baz1b, Uqcr11, Psmc3, Micos10, Fig4, Hpf1, Snrpd2, Zfp560, Arvcf, Psmg2, Ttc33, Tpd52, H2az1, Usp34, Sirt2, Mpc2, Coa3, Rpl26, Sars1, Ranbp1, Mpped2, Zswim7, Wdr45, Gucy1a2, Fnta, Ogfrl1, Atp5f1e, Arhgap35, Atp5mf, Bud31, Mkks, Tmx2, Hapln4, Ndufa9, Mblac2, Scand1, Sra1, Ndufb11, Nagk, Usp39, Mrpl11, Blvra, Phc2, Mrps18a, Atp6v1e1, Ociad2, Ndufa2, Smyd2, Mettl8, C9orf72, Eri3, Ddx56, Ppp2r5c, Cisd1, Ppp1ca, Tst, Ppt1, Rpl34, Scn2b, Asph, Carf, Nup88, St13, Znhit1, Ndufs3, Nenf, Trmt10b, Higd2a, Trappc2l, Rnf34, Ndufs4, Smim7, Mrps23, Nfix, Acot13, Eif3l, Tmeff2, Rrp7a, Smim26, Arhgap15, Sec62, Eeig1, Slirp, Pdhb, Atp5pd, Phip, Rpl36a, Fam162a, Eif1, Stmn3, Ndufv2, Gabrd, Trim17, Atp6ap1, Tubg1, Rit1, Tm7sf2, Tango2, Timm8b, Zdhhc8, Gtf3a, Srp9, Cox7c, Trim59, Ahsa1, Trbj1-6, Ufd1, Uqcr10, Rtraf, Snapc2, Taf9, Nop10, Epm2aip1, Vps13a, Bcap29, Abhd11, Stmn2, Gapdhs, Rars1, Mthfd2l, Mrpl41, Coq4, Micos13, Actr10, Kantr, Spsb3, Dgcr8, Sec61b, Gpi1, Tra2b, Scnm1, Gm57857, Coprs, Sap18, Snrnp27, Ssr4, Guk1, Cox14, Mtln, Tln1, Leprotl1, Pak1, Arpc5l, Sumo1, Sgtb, Aimp1, Cystm1, Immp1l, Kxd1, Uqcc2, Sdhaf3, Oat, Eif4g2, Gpatch8, Nsd2, Kpna2

STARK_PREFRONTAL_CORTEX_22Q11_DELETION_UP
Genes up-regulated in prefrontal cortex (PFC) of mice carrying a hemizygotic microdeletion in the 22q11.2 region. Source: Table 1S: PFC up.
209 genes: 6430548M08Rik, A330023F24Rik, Acin1, Actn1, Acvr1c, Aftph, Ajm1, Ankrd11, Aopep, Arglu1, Ark2c, Asap1, Atn1, Atp1a3, Atp2b1, Atp8a1, Auts2, B3gat1, Bin1, Bltp2, Bpnt2, Brd1, Bsn, C78859, Camk2a, Cbll1, Ccni, Cd99l2, Cdc40, Cdk5r1, Cep70, Chd4, Chd9, Chka, Clec16a, Cnnm1, Cnr1, Cpeb2, Cplx2, Cpne6, Creg2, Csnk1a1, Cyfip2, Cygb, Cyria, Dab2ip, Ddx46, Dgkd, Dleu2, Dlg4, Dlgap2, Dnajc27, Dnm2, Dot1l, Egln1, Ehd3, Eid1, Eif3c, Emc10, Endod1, Eps15, Far1, Fbxo41, Fjx1, Fndc3a, Foxp1, Ftx, Gm32444, Gna13, Gnai1, Gprin1, Gprin3, Gria1, Grk3, Gsk3b, Igf1r, Ildr2, Kif5c, Klf9, Klhl24, Leng8, Lin7a, Lingo1, Lpgat1, Lpin2, Lrrc7, Lsm11, Macroh2a1, Malat1, Map3k2, Mapre2, Marcks, Meg3, Megf9, Mia3, Mink1, Mir154, Mir22, Mir9-2hg, Mir9-3hg, Mirg, Mirlet7b, Mtdh, Mycbp2, Myh9, Nacc2, Ncdn, Ncs1, Nectin1, Nfic, Nfix, Nptxr, Nr2c2, Nrxn3, Ntm, Numbl, Ogt, Oip5os1, Olfm1, Opcml, Or51e2, Paqr8, Pbx1, Pcdh19, Pfkp, Pgm2l1, Pik3r1, Plppr5, Plxnc1, Pom121, Ppp1r1b, Ppp2r2c, Ppp2r5e, Prkab2, Prkcg, Prrc2b, Ptk2b, Ptprj, Ptprk, Pygm, R3hdm1, Rab11a, Ralgapa1, Rbm25, Rbm39, Rhou, Rictor, Rimbp2, Rock1, Rpl22, Rsf1, Safb2, Samd12, Sema6b, Setd7, Shoc2, Ski, Slc17a7, Slc1a2, Slc1a3, Slc25a23, Slc4a4, Slc6a1, Slc8a1, Smarca2, Smarca5, Smarcc2, Smg7, Sntb2, Snx18, Sobp, Sp3, Sp4, Spaca6, Spock2, Spred1, Sptbn1, Src, Srrm1, Srsf11, Stk4, Stx5a, Syn2, Tcaf1, Tcf4, Tef, Tial1, Timp2, Tmem178b, Tmod2, Tnfrsf19, Tnpo2, Tnrc18, Trak1, Trim2, Trim8, Ttc14, Ttc7b, Ttyh3, Ubqln2, Ubr2, Ubtf, Usp7, Wnk1, Zbtb16, Zc3h11a, Zeb2, Zfp445, Zfp804a
